# SCP2

Organism: Homo sapiens
Source: miEAA, miRTarBase mature

microRNAs (14):
hsa-miR-30e-3p, hsa-miR-769-5p, hsa-miR-1260b, hsa-miR-622, hsa-miR-26b-5p, hsa-miR-192-3p, hsa-miR-4762-5p, hsa-miR-4703-3p, hsa-miR-4733-5p, hsa-miR-662, hsa-miR-4776-3p, hsa-miR-511-3p, hsa-miR-30a-3p, hsa-miR-30d-3p
